Disease: CLOVES syndrome
Species: Xenopus tropicalis
Database: Alliance of Genome Resources disease annotations
Description: A syndrome that is characterized by congenital lipomatous overgrowth, progressive, complex and mixed truncal vascular malformation, and epidermal nevi that has material basis in somatic mosaicism for postzygotic activating mutations in the PIK3CA gene on chromosome 3q26.
Identifier: DOID:0080351
Synonyms: Clove Syndrome; congenital lipomatous overgrowth, vascular malformations, and epidermal nevi; Congenital Lipomatous Overgrowth, Vascular Malformations, Epidermal Nevi, and Skeletal-Spinal Abnormalities
Parent terms: is a syndrome; is a lipoma; is a Nevus; is a Vascular Malformations; is a Musculoskeletal Abnormalities
Evidence codes: IEA electronic annotation

Associated genes (1):
- pik3ca (phosphatidylinositol-4,5-bisphosphate 3-kinase catalytic subunit alpha): implicated via orthology, IEA based on PIK3CA (Hsa), Pik3ca (Mmu)
